# GPI anchor metabolic process

Organism: Aspergillus nidulans FGSC A4
Source: Gene Ontology annotations
Aspect: biological process
Evidence codes: IEA electronic annotation

The chemical reactions and pathways involving glycosylphosphatidylinositol anchors, molecular mechanisms for attaching membrane proteins to the lipid bilayer of cell membranes. Structurally they consist of a molecule of phosphatidylinositol to which is linked, via the C-6 hydroxyl of the inositol, a carbohydrate chain. This chain is in turn linked to the protein through an ethanolamine phosphate group, the amino group of which is in amide linkage with the C-terminal carboxyl of the protein chain, the phosphate group being esterified to the C-6 hydroxyl of the terminal mannose of the core carbohydrate chain.

Genes annotated directly: involved in, IEA (4):
- ANIA_04235 (PGAP3/PER1 family protein)
- gwt1 (glucosaminyl-phosphotidylinositol O-acyltransferase)
- las21 (mannose-ethanolamine phosphotransferase LAS21)
- ANIA_05011 (putative integral plasma membrane protein)

Further genes annotated to more specific terms (25):
ANIA_00049 ANIA_00315 ANIA_00367 ANIA_00636 ANIA_00871 ANIA_01796 ANIA_02096 ANIA_03826 ANIA_04495 ANIA_04991 ANIA_05414 ANIA_05868 ANIA_06128 ANIA_06589 ANIA_07650 ANIA_08070 ANIA_10157 ANIA_10611 gpi10 gpi14 mcd4 pbn1 PIG-S pigc smp3

Identifier: GO:0006505
Synonyms: glycosylphosphatidylinositol metabolic process; glycosylphosphatidylinositol metabolism; GPI anchor metabolism
Parent terms: is a glycerophospholipid metabolic process; is a glycolipid metabolic process
Child terms with annotated genes: GPI anchor biosynthetic process (28); mannosyl diphosphorylinositol ceramide metabolic process (1)
